negative regulation of natural killer cell differentiation
Rattus norvegicus, Gene Ontology annotations

Any process that stops, prevents, or reduces the frequency, rate or extent of natural killer cell differentiation.

Identifier: GO:0032824
Synonyms: down regulation of natural killer cell differentiation; down-regulation of natural killer cell differentiation; downregulation of natural killer cell differentiation; negative regulation of NK cell differentiation
Parent terms: is a negative regulation of natural killer cell activation; is a regulation of natural killer cell differentiation; is a negative regulation of lymphocyte differentiation
Regulates: negatively regulates natural killer cell differentiation
Aspect: biological process
Evidence codes: ISO sequence orthology

Genes annotated directly: acts upstream of or within, ISO (5):
- LOC134485743 (peptidoglycan recognition protein 3-like)
- Pglyrp1 (peptidoglycan recognition protein 1)
- Pglyrp2 (peptidoglycan recognition protein 2)
- Pglyrp3 (peptidoglycan recognition protein 3)
- Pglyrp4 (peptidoglycan recognition protein 4)
